pseudoachondroplasia
Mus musculus, Alliance of Genome Resources disease annotations

An osteochondrodysplasia that has material basis in mutations in the COMP gene which results in short limb dwarfism.

Identifier: DOID:0080047
Synonyms: PSACH; pseudoachondroplastic dysplasia; pseudoachondroplastic spondyloepiphyseal dysplasia; pseudoachondroplastic spondyloepiphyseal dysplasia syndrome
Parent terms: is a autosomal dominant disease; is a osteochondrodysplasia; is a achondroplasia
Evidence codes: IEA electronic annotation; TAS traceable author statement

Associated genes (1):
- Comp (cartilage oligomeric matrix protein): implicated, TAS (Comp<tm1Mbri>) PMID:17588960; TAS (Comp<tm2.1Mbri>) PMID:22006726 | implicated via orthology, IEA based on COMP (Hsa)

Shown not to apply (1):
- Comp : not implicated, TAS (Comp<tm1Aol>) PMID:12024046
